FOXK1 (forkhead box K1)
Homo sapiens, ChEA3 tissue library, fibroblast

Content: genes co-expressed with the factor in samples of this tissue

Co-expressed genes (300):
TTBK1, KIF5C, RIMBP2, DUSP26, DLX1, DCLK1, NCAM2, NRSN1, DUSP8, CRY2, SNAP91, LRP1B, HERC1, MYT1L, SLC23A2, SNAP25, GPRIN3, NCOA1, KIDINS220, ADGRB3, DLX2, THSD7A, MAP3K10, CYFIP2, NCAM1,
BRINP1, CPNE4, CSRNP3, KRTAP5-2, SYNE1, SBF2, ADGRB2, NRXN2, RARB, IGF1, PIK3R1, ATRNL1, BIRC6, AC012078.2, NBEA, CNTN1, APBB1, GRIA2, CEP85L, BCL2L1, TRIL, SCAMP5, SPTBN1, MTCL3, TMOD2,
CLCN4, PCSK1N, CAMK4, KIAA0513, SLC4A10, ITPR1, SBF1, GRM5, BRSK1, R3HDM2P1, CLASP2, COL25A1, OLFM3, DOCK3, STMN4, DTX3, IRF2BP1, DLG2, SLC22A17, ABCD2, HECTD4, HLF, BRINP2, CHST11, PPM1L,
KBTBD11, XPR1, FAT3, EGF, RRAGD, KIF1B, LMTK2, GTPBP1, FBXO21, NBL1, PEG10, TRIM9, GPC5, ZNF609, BLTP1, APC, FOXO6, ASTN1, SIAH3, PITPNM1, PSD, CACNA1I, HR, RUFY3, HS6ST3,
SLC8A3, KIF1A, PODXL2, ZNF385D, UBC, EFNA3, RAPGEF4, PNOC, FAM171A2, INSYN1, SCRT1, TET2, CPE, ITM2A, MGA, OR7K1P, GDF11, SRGAP3, BRINP3, ROBO1, LMTK3, VPS13D, ADGRL1, AEN, MATR3,
KRTAP5-1, UBR5, SYP, ATP6V0E2, ZFAT, ZDHHC11B, ARHGEF12, SUSD4, MYH15, SPTAN1, SCARA5, THRA, KALRN, ANK2, PRSS12, LNPEP, CDK5R2, TMEM100, SLC7A14, LMO1, SPG11, CCNL2P1, WDFY3, RALGAPA1, ATP2B3,
NR1D1, ZNF776, SYT1, CDR1, FAT4, PCLO, AVL9, ASCL5, FBXW7, FKBP8, ATP9A, HIVEP2, DDX24, NCDN, RLIM, FBXL21P, CDS2, RP11-3L10.2, RORA, PCDHAC1, AMBRA1, CYP26A1, SECISBP2L, ATP6V0A1, BBC3,
NSG2, PPP1R37, ZNF274, ZBTB4, PPFIA2, PLEKHH3, ZC3H6, GOLGA2P7, KLHL11, EXOC4, REV3L, KCNJ4, VPS41, NAP1L2, ENHO, TCF20, LRRC4B, CLTC, MGAT4C, KDM5C, KMT2C, DUX4L8, CA11, PPARGC1A, ASH1L,
SCAF8, ZBTB37, PLCG2, OR11M1P, RABEP1, HSPA4L, POU2AF3, GPR149, IGFBP2, SLAIN1, MYCBP2, APBA1, DNM3, RELL2, MAP2, DYNC1H1, TUB, DYNC1I1, RAB3A, DICER1, UTRN, RLF, CHD8, CNTN5, SEPTIN3,
SCD5, CHD5, ZDBF2, RXFP3, RGPD5, DCLK2, TNRC6B, ATP8A1, SMARCC2, CBX6, PPEF2, ATF4, SNPH, RALYL, FAM53B, LNX1, AKAP8L, TBC1D9, ZSWIM8, RRM2B, PDE4DIP, KDM5B, AFF4, PPP2R1A, OGDHL,
RC3H2, CCSER1, HECTD1, PDE3A, KMT2A, BMF, LIN7A, CTNNB1, DGKD, ZNF91, CALM3, SPTBN4, TSHZ2, ZZEF1, ZBTB20, BEGAIN, UBR4, MTOR, DST, CLASP1, HAND2, TMEM45A, BRSK2, SMCR8, MED13,
HAPSTR1, SYT11, CPLX1, GIGYF2, RANBP2, ZNF317, NBAS, LRP3, CLPB, ALKBH5, SF3B1, RBM15, RALGAPB, TULP4, DDX6, CELF1, DHRS3, FAT1, KRT8P46, SMIM10L2B, EVI5L, ASPNAT, GSR, ATP6V1G2, ABHD8
